Sideroblastic anemia acquired
Homo sapiens, Enrichr library Rare Diseases AutoRIF Gene Lists

Set type: genes associated with a disease
Resource: https://amp.pharm.mssm.edu/geneshot/

Genes (53):
JAK2, APRT, ACADVL, SLC25A38, VIT, C2, C9, SLC19A2, NDUFB11, FECH, CD34, MARS1, SF3B1, ADA, GDF15, PIP, TFRC, CASP3, TG, TNF, C3, FER, ALAS2, EPO, ABCB8,
MPL, ABO, TFR2, YARS2, ALAS1, PUS1, HSPA9, SLC40A1, RARS1, SLC6A9, EFS, SCT, BCR, MAK, MPO, SOD2, HAMP, HFE, ABCB7, PTS, PGK1, FTMT, HAL, TET2, HMOX1,
CDA, FAS, GLRX5
